Organism: Homo sapiens
Source: Enrichr library Rummagene signatures
Set type: gene sets mined from supplementary tables of open-access papers
Resource: https://rummagene.com/

Labelled down (1253):
A2M ABAT ABCA3 ABCA6 ABCA7 ABCA8 ABCB8 ABCC1 ABCC2 ABCC3 ABHD1 ABHD2 ABHD3 ABLIM3 ABR ACACB ACAD11 ACAT2 ACO1 ACOT11 ACSF2 ACY1 ACYP1 ACYP2 ADAM8
ADAMTS10 ADAMTS13 ADAMTS4 ADAP2 ADD3 ADGRG6 ADGRV1 ADK ADNP2 ADORA2B ADPRH ADSS1 AFAP1L1 AFP AGBL2 AGO3 AGRN AGT AGTRAP AHDC1 AIFM2 AIG1 AKAP8L AKR1A1 ALCAM
ALDH16A1 ALDH3B1 ALDH7A1 ALG8 ALOX15B AMBRA1 AMY1A AMY1B AMY1C AMY2A AMY2B ANGPTL4 ANK1 ANKAR ANKEF1 ANKRD10 ANKRD23 ANPEP AP1S2 AP1S3 AP3B1 ARC AREG ARFGEF1 ARFGEF2
ARFIP1 ARHGAP1 ARHGAP27 ARHGAP31 ARHGAP35 ARID5B ARL5B ARL6IP1 ARL9 ARMC2 ARMCX1 ARMH3 ARNT2 ARPC1B ART4 ASB10 ASB6 ASH1L ASIC1 ATAD2 ATF6 ATG10 ATG16L2 ATM ATP10A
ATP11A ATP13A3 ATP2B4 ATP6V1E2 ATP9B ATR ATRX AURKA AVL9 AXL B3GALT2 B4GALNT1 BABAM2 BACE2 BAG1 BAIAP2L1 BAIAP2L2 BBIP1 BBS9 BCDIN3D BCHE BCKDHA BCKDK BCL2L11 BICRAL
BID BIRC3 BIVM BLOC1S5 BLTP1 BLTP3A BMERB1 BMP6 BMPER BMPR2 BOD1L1 BORCS8-MEF2B BRD3OS BRF2 BRMS1L BRPF3 BTBD9 BTN2A1 BTN2A2 BTN2A3P C1QTNF6 C1RL C5 CA11 CACNG6
CACNG7 CAMK1D CAMLG CAND2 CAPN3 CARD6 CASP2 CATSPERZ CAVIN4 CBLB CBR4 CCDC122 CCDC125 CCDC136 CCDC146 CCDC169-SOHLH2 CCDC191 CCDC57 CCDC74A CCDC74B CCDC8 CCDC88B CCDC90B CCL26 CCNE2
CCNK CCNT1 CCSAP CD109 CD14 CD82 CDA CDADC1 CDC14B CDC14C CDC42EP2 CDC5L CDC7 CDCA2 CDCP1 CDIP1 CDK19 CDK2 CDK5R1 CDK8 CDKL3 CDKN2AIP CDKN2C CDNF CDR2
CDT1 CDYL2 CENPU CEP41 CEP43 CEP78 CES2 CFAP300 CFAP68 CFAP70 CFB CFD CFH CHCHD10 CHD5 CHST1 CHST11 CHST12 CHST15 CHST7 CIART CLSTN3 CMC1 CMKLR1 CMSS1
CNNM3 CNOT10 COA3 COL13A1 COL4A2 COL5A1 COMMD1 COPS6 COPZ2 COQ5 COX19 CPLANE2 CPNE3 CPPED1 CPT1C CRADD CREBRF CREBZF CRY2 CRYBG3 CRYL1 CSNK2A1 CSNK2A2 CSNK2A3 CSPP1
CSRP2 CSTF3 CSTPP1 CTAG1A CTAG1B CTDSPL CTF1 CTH CTHRC1 CTNNBIP1 CTSO CUEDC1 CUEDC2 CUL1 CUZD1 CYB5D2 DAAM2 DBF4 DBR1 DCAF4 DCAF4L1 DCAF4L2 DCBLD2 DCDC2C DCK
DCLK1 DCLRE1B DCP1B DCTN5 DCUN1D2 DEDD2 DENND2C DENND2D DENND4C DENND5B DET1 DGCR2 DGKA DGLUCY DHCR7 DHDH DHRS11 DHRS3 DHRS9 DHRSX DHTKD1 DIPK1B DIS3L DISC1 DISP2
DLAT DMAC2L DMBT1 DMKN DNAAF4 DNAH12 DNAI3 DNAI4 DNAJA1 DNAJC12 DNAJC16 DNAJC7 DNHD1 DNM2 DNMT3B DOCK1 DOCK6 DONSON DPCD DPP4 DPP8 DRC11 DRC4 DRC8 DRC9
DSN1 DSTYK DTWD1 DYNC2H1 DYNC2I1 DYNLT2B DZIP1L E2F5 E2F6 EAF1 EARS2 EBF3 EDEM1 EEF1AKMT2 EEF2K EEF2KMT EFCAB7 EHBP1 EHMT1 EIF2AK3 EIF2B3 EIF4G3 EIF5 EIPR1 ELAC1
ELL3 ELOVL4 ELP4 EML2 ENHO ENTREP1 EPB41L1 EPM2AIP1 ERCC3 ERI3 ERICH2 ERLIN2 ERMARD ESPNL ESRP2 ETFB ETFBKMT EVI5L EVL EXOC1 EXOC6 EYA3 EZH1 F11R F12
FABP3 FAF1 FAM114A1 FAM120C FAM149B1 FAM171B FAM220A FAM220BP FAM228B FAM86B1 FAM86B2 FAM91A1 FBH1 FBXL20 FBXL7 FBXO17 FBXO2 FBXO3 FBXO36 FBXO42 FCGBP FCHO1 FCRLB FDFT1 FERMT1
FGF18 FGFR1 FGGY FNBP1 FNDC3A FNIP2 FOXD4 FOXD4L1 FOXD4L3 FOXD4L4 FOXD4L5 FOXD4L6 FOXO1 FREM3 FRS2 FXR2 FZD4 FZD6 GABPA GABPB2 GADD45G GAK GALNT6 GALNT7 GARIN4
GATB GBA1 GCFC2 GCHFR GEMIN8 GET4 GJD3 GLA GLCCI1 GLIS1 GLTP GNAI3 GNB1 GNPDA1 GOLT1B GPATCH11 GPATCH3 GPHN GPM6B GRAMD1C GRB10 GRB14 GRIPAP1 GRK5 GRTP1
GSS GSTZ1 GTF2B GTF2H3 GTF2IRD2 GTF2IRD2B H2AC18 H2AC19 H2AC21 H2AC25 H2AC4 H2AC8 H2AX H2AZ1 H2BC11 H2BC13 H2BC5 HBA1 HBA2 HBEGF HDAC5 HEATR5A HECA HECTD4 HECW2
HERC4 HEXIM1 HEXIM2 HIBADH HIF1A HINT2 HLCS HMGB2 HMGCL HMGCR HMGCS1 HMGXB3 HOMEZ HOOK2 HOOK3 HSD17B7 HSF2 HSPA1A HSPA1B HSPA2 HSPB3 HSPB8 HSPG2 HSPH1 HTATIP2
IBA57 ICMT IFI27 IFI27L1 IFI27L2 IFITM2 IFITM3 IFNAR1 IFRD1 IFT140 IFT43 IFT74 IFT81 IFT88 IGFBP3 IKZF5 IL15 IL1RAP IL1RN IL23A IL24 IL27RA IMMP2L INA INF2
ING1 ING5 INPP5B INPP5F INSIG1 INTU INVS IQCK IRAK3 ITFG2 ITGA3 ITGA6 ITGB3BP ITGB7 ITPR3 IZUMO4 JHY JMJD6 KANK1 KANSL1 KAT6B KATNAL2 KCNIP3 KCNJ8 KCTD7
KDM1A KDSR KHDC1 KHDC1L KHDC4 KIAA1671 KIF20A KIF24 KIF7 KLF11 KLHL11 KLHL21 KLHL27 KLHL29 KLRG1 KRCC1 KRT33A KRT80 KYAT1 LACTB2 LAMA1 LAMA3 LAMTOR3 LAT2 LETM1
LHPP LIN54 LOXL3 LPCAT1 LRIF1 LRRC20 LRRC37A LRRC37A2 LRRC37A3 LRRC37B LRRC56 LRRC58 LRRC66 LSM14B LSMEM1 LSS LTBP1 LYG1 LYRM9 LYST MAFB MAFG MAGEH1 MAGT1 MAMSTR
MAP2 MAP3K20 MAP3K5 MAP4K5 MAP9 MARVELD2 MBTPS2 MC1R MCEE MCM2 MCM4 MCM7 MCM9 MCTP2 ME1 MED10 MED13L MED21 MED26 MED31 MED7 MEF2A MEF2B MEGF8 MEIG1
METTL25B METTL27 METTL4 METTL6 MGAT3 MGLL MGST3 MIA3 MILR1 MINPP1 MIPEP MKRN1 MKRN4P MLLT11 MLLT3 MMACHC MMP1 MOSPD1 MPC1 MPHOSPH10 MPHOSPH8 MPI MPP2 MR1 MRGPRF
MRPL24 MRPS25 MSH3 MSH5 MSMO1 MSRB2 MST1R MT1X MT2A MTERF4 MTHFD2 MTLN MTMR10 MVD MVK MVP MXD1 MYBBP1A MYH3 MYLIP MYLK2 MYO1E NAGLU NAGS NAIP
NALCN NANOS1 NAV1 NCBP3 NCOR2 NDUFAF3 NDUFB6 NDUFS4 NEBL NECAP1 NEK3 NEK9 NET1 NFAT5 NFATC2IP NFIX NGFR NGLY1 NICN1 NIPAL3 NIPSNAP1 NIPSNAP2 NLRX1 NMB NMNAT1
NMRK1 NNAT NOL10 NOL4L NOTCH3 NOVA2 NPEPPS NQO1 NR1H3 NR2C1 NR4A1 NR4A2 NR4A3 NRARP NRCAM NRDC NRK NRP1 NRP2 NSG1 NSMAF NSMCE2 NT5DC1 NT5M NTAQ1
NTNG2 NUBPL NUDT3 NUDT5 NUDT6 NUDT7 NUP107 NUP153 NUP88 NUPR2 NVL NXF1 NXPE3 NYNRIN OAF OAT OCIAD1 ODAD3 ODAD4 OLA1 OMA1 ORAI3 ORC6 OSBPL10 OSCP1
OSER1 OTUD1 P2RX4 P3H4 P4HA1 PACS1 PAFAH1B1 PAFAH2 PAK2 PALLD PALM PANX2 PAPPA PAQR3 PAXBP1 PC PCCB PCDH1 PCNX2 PCSK5 PCYOX1L PDE2A PDE6D PDK2 PDK4
PDRG1 PDSS2 PEG10 PEX10 PGAP4 PGM2L1 PHF3 PI4KB PICK1 PIEZO2 PIGB PIGF PIGH PIGZ PIK3C2B PIK3R2 PIM2 PIP5KL1 PITHD1 PITPNA PITPNM3 PIWIL4 PKD2 PLAT PLCE1
PLD1 PLD6 PLEKHA3 PLEKHA4 PLEKHA5 PLPP1 PNMA8A PNPLA7 PNPLA8 PNPT1 POLH POLR3GL POM121 POM121B POM121C POP1 PPARA PPARG PPFIBP1 PPIL6 PPL PPM1B PPM1F PPP1R15A PPP2CB
PRDM4 PRELID3A PREX1 PRIMPOL PRKAB2 PRKAG1 PRKCA PRKCZ PRKD1 PRKX PRKY PRP4K PRPF40A PRPF40B PRPF6 PRRT3 PSCA PSMC3IP PSMD14 PSMD5 PSPC1 PSPN PTAR1 PTGFR PTGR1
PTGR2 PTGS2 PTPN4 PTPRM PTPRQ PTTG1 PTTG2 PTTG3P PUM3 PUS10 PXN PYCARD PYGL PYROXD2 QRICH2 R3HCC1L R3HDM1 R3HDM2 RAB2A RAB36 RAB44 RABGAP1L RAC2 RAD51C RAD51D
RAD52 RAI14 RALGAPA1 RALY RANBP17 RAPGEF1 RASD1 RB1 RBBP6 RBBP7 RBKS RBM15 RBM5 RBMX2 RECQL RELT REV3L RFK RFWD3 RGS16 RGS19 RHBDF2 RHEB RHEBL1 RIBC1
RIC8B RILPL1 RIMBP3 RIMBP3B RIMBP3C RIMKLB RIMS1 RINL RIT1 RMC1 RNASEH1 RNF13 RNF141 RNF214 RNF44 RNFT2 RNMT RPAP2 RPGR RPIA RPL7L1 RPP25L RPS6KA2 RPS6KB1 RPTOR
RRAGB RRAGC RRAS RRM2B RRP36 RSBN1 RSL24D1 RSPH3 RSPRY1 RSRP1 RTKN2 RTN2 RUFY1 RWDD2B S100A10 S1PR3 SACK1D SACK1E SAPCD1 SARM1 SCARB1 SCLT1 SDCCAG8 SDE2 SDHAF4
SDSL SEC61A2 SEL1L3 SEMA3B SEMA3D SEMA5A SERTAD2 SF3B1 SFN SFR1 SGCG SGSH SGTB SH3PXD2B SHC4 SIK2 SIRPB1 SIRPG SIRT1 SIRT3 SLC16A1 SLC17A9 SLC18B1 SLC24A1 SLC25A12
SLC25A23 SLC25A25 SLC25A34 SLC30A6 SLC33A1 SLC35A1 SLC35A3 SLC39A11 SLC39A6 SLC3A2 SLC46A1 SLC5A11 SLC5A12 SLC66A2 SLC67A1 SLC71A2 SLC7A11 SLC7A2 SLC7A7 SLC9A8 SLF2 SLFN11 SLFN13 SLU7 SMARCAL1
SMARCC2 SMIM1 SMIM14 SMIM19 SMPDL3A SNAI1 SNAI2 SNAPC1 SNN SNRNP48 SNRPA1 SNX7 SOHLH2 SORBS2 SPA17 SPATA7 SPEF1 SPG11 SPIDR SPINDOC SPINK4 SPIRE1 SPNS2 SPPL2A SPSB2
SPTLC3 SPTY2D1 SQLE SRPX SRPX2 SRR SS18L1 SSX2IP ST3GAL1 ST3GAL3 ST3GAL6 ST6GALNAC1 ST6GALNAC2 STAC3 STAT2 STK11 STK17B STX8 SULT1B1 SUMF2 SUMO3 SUSD1 SUSD3 SVIL SYMPK
SYNC SYNE4 SYNGR1 SYS1 SYTL3 TAF12 TAF1A TAF1B TAF3 TAF5 TAMM41 TANGO6 TAPBPL TAPT1 TATDN3 TBC1D12 TBC1D31 TBC1D5 TBX3 TCAIM TCAP TCF25 TDRD7 TEAD1 TECPR2
TEKT2 TENT2 TENT4B TFAM TFCP2 TFDP2 TFPI TG TGFBR3 THADA THEM4 THNSL2 THSD4 TIAM1 TIGD2 TIPE3 TJP1 TKFC TLE2 TM4SF1 TM7SF3 TM9SF4 TMCO4 TMED6 TMEM116
TMEM117 TMEM121 TMEM131 TMEM134 TMEM144 TMEM161A TMEM175 TMEM254 TMEM260 TMEM35B TMEM38A TMEM38B TMEM39A TMEM44 TMEM63A TMEM80 TMEM97 TMF1 TMOD4 TMPO TMTC2 TMX2 TNFRSF25 TNFSF9 TNIK
TNNT1 TNS4 TOGARAM2 TOM1L2 TOP3A TP53BP2 TPPP TPRN TRADD TRIM11 TRIM23 TRIM46 TRIM59 TRIM63 TRIM66 TRIO TRIOBP TRIQK TRMT10B TRMT1L TRMU TRNT1 TRPT1 TSEN2 TSLIG1
TSPAN10 TSPAN13 TSTD3P TTC12 TTC14 TTC21A TTC21B TTC7A TTF1 TTLL1 TXNL4B TXNRD1 TYW3 UBASH3B UBE2B UBE2H UBE3B UBE4B UCN UCP2 UGGT1 ULK1 UNKL UROS USP31
USP34 USP54 UTP23 UTP25 VAMP1 VAMP5 VAMP8 VANGL1 VCAN VGLL4 VIRMA VPS13B VPS26C VPS52 VSTM2L VTI1A VWCE WASHC5 WDHD1 WDR11 WDR20 WDR26 WDR54 WDR73 WIPF2
WNT5B XRCC1 XRCC4 YAP1 YARS1 ZBED6 ZBTB1 ZBTB41 ZC3H6 ZCCHC9 ZCWPW1 ZDHHC12 ZDHHC14 ZDHHC18 ZER1 ZFAND1 ZFAND3 ZFHX2 ZFP2 ZFP69 ZFP90 ZFTA ZG16B ZGLP1 ZKSCAN7
ZMYM1 ZMYM4 ZMYM5 ZNF124 ZNF136 ZNF184 ZNF185 ZNF239 ZNF263 ZNF266 ZNF267 ZNF318 ZNF322 ZNF346 ZNF394 ZNF395 ZNF469 ZNF561 ZNF562 ZNF609 ZNF670 ZNF688 ZNF839 ZNF852 ZNF880
ZNFX1 ZNRF3 ZSWIM7

Gene list: PMC6900182-PATH-247-357-s015.xlsx-Regulated Genes AS1 knock-down-Table S6 PAXIP1-AS1 Knockdown Differentially Regulated Genes
Study: PMC6900182
